# BACH2

Organism: Homo sapiens
Source: Harmonizome dataset Pathway Commons Protein-Protein Interactions
Set type: interacting protein
Association: protein-protein associations from low-throughput or high-throughput protein-protein interaction data
Measurement: association by data aggregation

BTB and CNC homology 1, basic leucine zipper transcription factor 2.  (NCBI Entrez Gene Database, 60468)

Genes (136):
HSPA1B, STK38, ARPC5, MYL6, PPM1A, MAFG, H2BC17, PPM1B, ARRB1, ARR3, CREB5, SNRPD1, CFL1, DDIT3, XRCC5, RGS3, SUMO1, G3BP1, WDR77, APLP1, NPM1, HNRNPU, PPIA, EIF4B, VIM,
MAP3K1, NFE2L3, ARHGAP32, USP24, DMD, PATZ1, FASN, HNRNPH1, SAG, HSPA5, YWHAB, RPS6KB1, ACACA, HNRNPA1, TTN, PKM, INA, POLR1E, THRAP3, POTEKP, CPNE8, TMPO, DHRS2, DGKZ, NFE2L1,
ATF7, RPL3, ROCK1, YWHAG, TCOF1, MAFK, ANXA2, H1-2, KIF2C, CALM1, H1-10, STXBP5, PLA1A, ACTA1, EEF1A2, RBM10, PIK3R2, H4C6, ZYX, CLTA, MAFF, DNAH3, RPL6, RPS2, HSPA8,
POLR1G, DGKH, DPY30, KIF3A, SCYL2, ACTBL2, POLR1A, RPL7A, TUBA1C, CALD1, H2AX, MAFB, STK38L, RPS8, GSN, PRMT5, DGKG, TUBB, TMOD3, KCTD3, POLR1C, YES1, HSPA7, NDUFS1, CLTC,
CTTN, SPIN1, DGKE, MYH9, TUBA4A, ACTB, PIK3C2A, HDLBP, KTN1, POLR2E, CSN2, NUCLEOLIN, NOP10, MPRIP, HSPA9, BCL6, UBC, COPS6, MYO1C, EIF3I, TUBA3C, UBB, BATF3, NOLC1, NCOR2,
RPL22, ZRANB2, PTCH2, LIMA1, ARRB2, SF3B2, UBA52, H2AC13, JUN, FLNA, S100A9

Link: http://www.ncbi.nlm.nih.gov/gene/60468
